Organism: Homo sapiens
Source: Gene Ontology annotations
Aspect: cellular component
Evidence codes: ISS sequence or structural similarity

Genes annotated directly (1):
- PPFIA3 (PPFI scaffold protein A3): located in, ISS

GO term: epididymosome
A microvesicle of the epididymal fluid, from which spermatozoa acquire membrane proteins.
Identifier: GO:0098875
Parent terms: is a microvesicle
